Disease: Kaya-Barakat-Masson syndrome
Species: Homo sapiens
Database: GenCC gene-disease validity submissions
Identifier: MONDO:0030878

Genes (1):
- YIF1B (Yip1 interacting factor homolog B, membrane trafficking protein): moderate (autosomal recessive, Ambry Genetics); definitive (autosomal recessive, ClinGen) PMID:18685031 PMID:26077767; strong (autosomal recessive, Labcorp Genetics (formerly Invitae)) PMID:32006098 PMID:36948290; strong (autosomal recessive, PanelApp Australia) PMID:26077767 PMID:32006098; 1 more
